Gene list: PMC9198938-advancesADV2022006965-suppl2.xlsx-Supplemental Table 6-Sensitive-UP
Species: Homo sapiens
Database: Enrichr library Rummagene signatures
Study: PMC9198938
Set type: gene sets mined from supplementary tables of open-access papers
Resource: https://rummagene.com/

Labelled up (50):
TNFRSF4 SLC12A8 DNAJB2 H2BC13 GIMAP8 LTBP2 H2AC18 KCNJ2 GGTLC1 GGT1 MRM1 GGTLC2 GGT2P H3C13 H1-6 KRCC1 MORN3 LRRC43 DDR2 IL1R1 PSD2 RAB30 H2AC4 CCND2 H3C14
CD69 H3C2 RGS13 RTP3 DDIT4 H2AC8 TUT1 TNFRSF18 ATF3 IKZF3 H2AC19 TMEM140 OSBP2 CPNE5 SLC37A2 IL21R FAM161B GGT3P HCFC2 DPF3 BSN GGTLC3 JUN H3C15 H2BC11
